Organism: Homo sapiens
Source: Enrichr library ARCHS4 TFs Coexp
Set type: genes whose expression correlates most with the named gene across public RNA-seq samples
Resource: http://amp.pharm.mssm.edu/archs4

Genes (299):
MPV17L, RP11-266L9.1, ZNF492, RP11-307A17.2, RNFT2, XPNPEP3, SMIM8, MORN3, GAPDHP25, CYP20A1, ZNF321P, MRPS33, RP4-613B23.5, KRT18P59, CA5A, ATP5MJ, RP11-566K19.12, CHRNA7, DMAC2L, NBEAL1, ACBD7, CTD-2026D20.3, ZYG11A, CTD-2521M24.4, RPL10AP5,
LRTM1, CNKSR3, ZNF880, PRLHR, SEPHS1P4, ZNF599, FLCN, ZDHHC15, CLCN2, CNR2, MMS22L, FAM162A, CENPK, ZNF716, RP5-1000K24.2, RP11-111M22.2, RP4-635E18.9, USP29, DYNC2LI1, ZBTB8A, COMMD6, TMEM192, CATSPERG, DMC1, CTD-3105H18.18,
PRRG4, SNRPD2, TTC16, POU5F2, LRRC37A5P, HYPK, APOC1P1, BBS4, PCDHB13, LYPD5, FZD3, RP11-15G8.1, AC016712.1, ZNF726, CEACAM22P, UBE3D, LSM2, NGDN, CCDC150, RP11-266I3.1, MTND4P30, BBIP1, RHOQP2, AL354828.2, FLJ42102,
MITD1, TMEM256, PCDHA10, USHBP1, RPLP1, EIF1B, EFCAB11, SLC25A44, C1QTNF9, MSH5, RPL9, ABHD18, HOGA1, CTC-281F24.3, SHH, ZNF556, HMGB1P39, NPM1P48, CCNB3P1, EIF3LP3, MYO15A, CRX, PTGES3L, ZNF835, MDS2,
RP11-586D19.1, ZSCAN23, RBMX2P2, GEMIN6, CATIP, CTCFL, ZNF286B, RP11-16E23.4, PRR19, TTLL5, FOXL2NB, ZNF665, POU3F1, GUSBP2, ZNF738, GLOD4, MRLN, ATP6V0A2, AP1S3, COMMD1, CCDC167, FAM221A, FAM161A, SLC1A6, HMGB1P8,
SPRYD4, RP11-386I23.1, ASB18, HCAR1, LASP1NB, PROSER3, YWHAQP5, GPR82, ETNK1, RP11-44F14.1, SSBP2, RPL7, B3GALT1, HAUS2, TMC7, ZNF969P, P2RX5-TAX1BP3, NUCLEOLINP1, C12orf60, FANCE, RP11-286N22.8, ACKR2, FOXB1, KIF6, C2orf92,
PDCD6IPP2, MRPS17P1, HMGN1P36, CFAP92, AP006285.1, GYG2P1, HNF1A, AC007040.11, LINC03042, ABCB5, MTFMT, AGBL4, PGAM1P4, PAAF1, OR7D2, EPHB2, RP11-208P4.1, AP4S1, ZNF500, ABRAXAS1, AC111200.2, F2RL3, KLC4, RPL31, NF1P9,
IGFL2, CCL16, PXMP4, LDHAL6CP, RP11-613H2.2, SPATA33, CHCHD3, SIGLEC8, ZNF382, ARHGAP11B, TRIM72, RP11-2I17.1, CWC15, SEM1, DOCK8-AS1, TMC2, TMEM213, XKR9, AFG1L, PRSS27, PGBD4, ZNF90P3, FAR2P1, SLIRP-OT1, SULT1C2,
SLC25A16, IAH1, HES2, ZNF442, SLC52A1, CHRNB4, RP3-449O17.1, ZBTB8B, KCTD19, RP1-34L19.1, AL590235.1, CHCHD5, YBX1P10, LYRM4, SEC63P1, AC009413.2, CTD-2616J11.11, YIPF6, SLC51A, AC110926.4, CEP89, ARIH2OS, HILPDA, PDE6B, ZNF486,
SLC30A2, HMGN2P4, OLA1P3, RP11-619A10.1, RP11-193H5.2, KCNG4, PLA2G4D, ANKRD62, RPL12P2, BNIP3P28, KCNMB1, RP11-480I12.9, ZSCAN22, PCDHGA6, PCLAF, SRARP, RP11-209M4.1, C1orf167, RP11-235E17.2, PSMD10, RPSAP46, TXN2, NPFFR1, FBXO48, CCDC51,
C4orf36, CRYBB2P1, PKD1L2, KRT18P7, NPAP1, TLCD2, OLA1P2, EFCAB5, LRP2BP, TPD52L1, HYAL4, DHODH, ATP1A4, GALR1, ZNF99, FAAP24, KIAA1958, POU3F2, LRTOMT, ZNF585A, UBE2Q2P2, ANKS4B, ZKSCAN3, NUGGC, CABP4,
LLNLF-187D8.1, MOGAT3, TOX3, TMEM105, NICN1, AC156455.2, TMEM116, ZNF273, IZUMO2, AMD1P4, DBF4B, LPO, MPP4, RAD51D, ZNF793, ZNF814, FMC1, RP11-455G16.1, ZNF766, OR13I1P, SPC24, AP006285.2, FBXO43, PBOV1

Set: DMBX1 human tf ARCHS4 coexpression
